Organism: Danio rerio
Source: FishEnrichr library GO Molecular Function 2018
Set type: genes annotated to a Gene Ontology molecular function

Genes (12):
- asic4a (acid sensing ion channel subunit family member 4a)
- kcnd2 (potassium voltage-gated channel subfamily D member 2)
- scn12aa (sodium channel, voltage gated, type XII, alpha a)
- scn1ba (sodium channel, voltage-gated, type I, beta a)
- scn1bb (sodium channel, voltage-gated, type I, beta b)
- scn1laa (sodium channel, voltage-gated, type I-like, alpha)
- scn1lab (sodium channel, voltage-gated, type I like, alpha b)
- scn4aa (sodium channel, voltage-gated, type IV, alpha, a)
- scn4ab (sodium channel, voltage-gated, type IV, alpha, b)
- scn5lab (sodium channel, voltage gated, type V-like, alpha b)
- scn8aa (sodium channel, voltage gated, type VIII, alpha subunit a)
- scn8ab (sodium channel, voltage gated, type VIII, alpha subunit b)

Gene set: voltage-gated ion channel activity involved in regulation of postsynaptic membrane potential (GO:1905030)
